phagocytic vesicle membrane
Homo sapiens, Harmonizome dataset COMPARTMENTS Text-mining Protein Localization Evidence Scores

The lipid bilayer surrounding a phagocytic vesicle. (Gene Ontology, GO_0030670)

Set type: cellular component
Association: protein-cellular component associations from automated text-mining of biomedical literature
Measurement: association by text-mining

Genes (90):
SLC11A1, DECR1, LAMP1, SLC11A2, STX18, EEA1, ESX1, ANXA3, CORO1A, SLC48A1, SYTL1, PIK3C3, PRF1, GAPVD1, RAC2, SYK, RASGRP3, PI3, RAB20, SNX33, IRGM, FCGR2A, ADGRL4, NAGK, HOOK3,
TLR2, CLCN1, BAIAP2L1, FGR, BTK, MPO, CALCOCO2, RAB5B, VPS33B, SNX3, HCK, PLD2, RAC3, RILP, RAC1, INPP5B, RAB5A, NOXA1, M6PR, FCN1, STT3A, NOXO1, CTSD, RTKN, CLIC1,
CYBA, CD63, DNAI1, NOD2, HLA-B, PKN1, INPP5D, DCTN1, DNAH8, TMSB4X, SNX9, EZR, NT5E, PGD, RAPGEF3, ATP11A, RAB10, PGAM1, CLPB, COPE, CD1B, TRAF1, TNFRSF14, MYO10, IFI30,
STING1, MYO1B, MBTPS1, LAMP2, ITGAM, LGALS3, YKT6, TLR9, MVP, PLD1, MCOLN1, BPI, RAB27A, CTSG, CR1
